Phenotype: Acidosis
Species: Homo sapiens
Database: Human Phenotype Ontology gene annotations
Description: Abnormal acid accumulation or depletion of base.
Identifier: HP:0001941
Parent terms: is a Abnormality of acid-base homeostasis
Child terms with annotated genes: Metabolic acidosis (179); Ketoacidosis (42); Hyperchloremic acidosis (14); Increased circulating lactate concentration (235); Lactic acidosis (209); Respiratory acidosis (3); Chronic acidosis (5)
Further genes annotated only to more specific terms: 422

Genes with this phenotype in their diseases (14):
- SLC2A2 (solute carrier family 2 member 2): glycogen storage disease due to GLUT2 deficiency (OMIM:227810)
- NDUFA2 (NADH:ubiquinone oxidoreductase subunit A2): mitochondrial complex I deficiency, nuclear type 13 (OMIM:618235, 1/1)
- EPG5 (ectopic P-granules 5 autophagy tethering factor): Vici syndrome (OMIM:242840)
- NFU1 (NFU1 iron-sulfur cluster scaffold): hereditary spastic paraplegia 93 (OMIM:620938, 1/1)
- KCNJ16 (potassium inwardly rectifying channel subfamily J member 16): hypokalemic tubulopathy and deafness (OMIM:619406, 7/8)
- ACSF3 (acyl-CoA synthetase family member 3): Combined malonic and methylmalonic acidemia (ORPHA:289504, occasional)
- ETFDH (electron transfer flavoprotein dehydrogenase): multiple acyl-CoA dehydrogenase deficiency (OMIM:231680)
- ETFB (electron transfer flavoprotein subunit beta): multiple acyl-CoA dehydrogenase deficiency (OMIM:231680)
- CYP11A1 (cytochrome P450 family 11 subfamily A member 1): Inherited isolated adrenal insufficiency due to partial CYP11A1 deficiency (ORPHA:289548, very frequent); 46,XY difference of sex development-adrenal insufficiency due to CYP11A1 deficiency (ORPHA:168558, very frequent)
- CLDN16 (claudin 16): renal hypomagnesemia 3 (OMIM:248250, 1/2)
- ETFA (electron transfer flavoprotein subunit alpha): multiple acyl-CoA dehydrogenase deficiency (OMIM:231680)
- ACAT1 (acetyl-CoA acetyltransferase 1): Beta-ketothiolase deficiency (ORPHA:134, very frequent)
- MRM2 (mitochondrial rRNA methyltransferase 2): mitochondrial DNA depletion syndrome 17 (OMIM:618567, 1/1)
- CTNS (cystinosin, lysosomal cystine transporter): Infantile nephropathic cystinosis (ORPHA:411629, very frequent)

Genes in whose patients this phenotype was looked for and not seen (1):
- WAS (WASP actin nucleation promoting factor): Wiskott-Aldrich syndrome (OMIM:301000, 0/1)
